GO term: serine-type peptidase complex
Species: Macaca mulatta
Database: Gene Ontology annotations
Description: A protein complex which is capable of serine-type peptidase activity.
Identifier: GO:1905286
Parent terms: is a peptidase complex
Child terms with annotated genes: serine-type endopeptidase complex (17)
Aspect: cellular component
Evidence codes: IEA electronic annotation

Genes annotated directly (2):
- F3 (coagulation factor III, tissue factor): part of, IEA
- F7 (coagulation factor VII): part of, IEA

Further genes annotated to more specific terms (17):
- SPCS2 (signal peptidase complex subunit 2)
- IMMP2L (inner mitochondrial membrane peptidase subunit 2)
- SPCS3 (signal peptidase complex subunit 3)
- FCN3 (ficolin 3)
- LOC707684 (signal peptidase complex subunit 2)
- LOC696079 (signal peptidase complex catalytic subunit SEC11A-like)
- IMMP1L (inner mitochondrial membrane peptidase subunit 1)
- CFH (complement factor H)
- PLAU (plasminogen activator, urokinase)
- SEC11C (SEC11 homolog C, signal peptidase complex subunit)
- THBD (thrombomodulin)
- SEC11A (SEC11 homolog A, signal peptidase complex subunit)
- PLAUR (plasminogen activator, urokinase receptor)
- SPCS1 (signal peptidase complex subunit 1)
- LOC712405
- HTRA2 (HtrA serine peptidase 2)
- MBL2 (mannose binding lectin 2)
